cardiac myofibril
Canis lupus familiaris, Gene Ontology annotations

A cardiac myofibril is a myofibril specific to cardiac muscle cells.

Identifier: GO:0097512
Parent terms: is a myofibril
Aspect: cellular component
Evidence codes: IEA electronic annotation

Genes annotated directly: located in, IEA (5):
DES, MYBPC3, MYH7B, MYL2, TNNT2
